MP:0002801 abnormal long term object recognition memory
Mus musculus, Enrichr library MGI Mammalian Phenotype 2017

Set type: genes associated with a phenotype

Genes (29):
- App (amyloid beta precursor protein)
- Asns (asparagine synthetase)
- Braf (B-Raf proto-oncogene, serine/threonine kinase)
- Brd7 (bromodomain containing 7)
- Cacnb3 (calcium channel, voltage-dependent, beta 3 subunit)
- Camk2a (calcium/calmodulin-dependent protein kinase II alpha)
- Ccdc88a (coiled coil domain containing 88A)
- Egr1 (early growth response 1)
- Foxo6 (forkhead box O6)
- Gnai1 (G protein subunit alpha i1)
- Il6 (interleukin 6)
- Itm2b (integral membrane protein 2B)
- Kcnh3 (potassium voltage-gated channel, subfamily H (eag-related), member 3)
- Kif17 (kinesin family member 17)
- Kl (klotho)
- Mapt (microtubule-associated protein tau)
- Mecp2 (methyl CpG binding protein 2)
- Ncor1 (nuclear receptor co-repressor 1)
- Arc (activity regulated cytoskeletal-associated protein)
- Nos3 (nitric oxide synthase 3, endothelial cell)
- Npy2r (neuropeptide Y receptor Y2)
- Nqo2 (N-ribosyldihydronicotinamide quinone reductase 2)
- Pcdh9 (protocadherin 9)
- Rgs14 (regulator of G-protein signaling 14)
- Shank3 (SH3 and multiple ankyrin repeat domains 3)
- Slc17a7 (solute carrier family 17 (sodium-dependent inorganic phosphate cotransporter), member 7)
- Slc6a8 (solute carrier family 6 (neurotransmitter transporter, creatine), member 8)
- Sorbs2 (sorbin and SH3 domain containing 2)
- Ywhaz (tyrosine 3-monooxygenase/tryptophan 5-monooxygenase activation protein, zeta polypeptide)
